Organism: Mus musculus
Source: CellMarker 2.0
Tissue: Bone marrow
Condition: Lung Cancer

Marker genes (1):
- Epcam (epithelial cell adhesion molecule): experiment (PMID 30979687)

Cell type: Pan-epithelial cell, Bone marrow, Lung Cancer
Papers: MUC5A (goblet cell marker), KRT5 (basal epithelial cell marker), SFTPD (secretory cell marker), EPCAM (pan-epithelial cell marker), CDH5 (endothelial cell marker), COL1A2 and ACTA6 (fibroblast markers). Immunity 2019 (PMID 30979687)
